# TNK2-AS1

Organism: Homo sapiens
Source: Enrichr library lncHUB lncRNA Co-Expression
Set type: genes whose expression correlates most with the named gene across public RNA-seq samples
Resource: https://amp.pharm.mssm.edu/lnchub/

Genes (100):
ABCC4, ACACA, ACP3, ADPRM, ADRB1, ALDH1A3, ANO7, ARHGEF26, ATP2C1, BAIAP2, BEND4, C1QTNF9B, CAB39L, CAMKK2, CBFA2T2, CDYL2, CHRM1, CHRNA2, CPNE4, CREB3L4, DHRS7, DIP2A, DMXL1, FAAH, FAM117B,
FOLH1, GOLM1, GRK2, H2AJ, H2BC21, HECTD4, HOXB13, KLK3, KLK4, LIG3, LMAN1L, MBOAT2, MCCC2, MESP1, MIOS, MON1B, NAAA, NCAPD3, NDRG3, NEDD4L, NKX3-1, NLRP8, NWD1, OR51E2, PABPC1L2A,
PABPC1L2B, PCNX4, PDLIM5, PHF12, PLPP6, PM20D2, PMEPA1, PNPLA7, POTEG, POTEH, POTEM, PPP3CA, PRAC2, PRIM2, RAB3B, RABEP2, RDH11, RNF41, RWDD2A, SEC22C, SGSM3, SIM2, SLC30A4, SLC36A1, SLC45A3,
SMS, SPDEF, SPON2, STEAP1, STEAP2, TAOK3, TBL1Y, TBPL1, TESK2, TMEFF2, TMEM121B, TMEM268, TMPRSS2, TRIM36, TRIM68, TRPM4, TRPM8, TRPV6, TUT7, TXNDC16, USP9Y, ZNF350, ZNF613, ZNF615, ZNF761
